Set: MP_ABNORMAL_PHALANX_MORPHOLOGY
Species: Mus musculus
Database: MSigDB 2026.2.Mm, Mammalian Phenotype Ontology
Description: any structural anomaly of any of the long bones of the digits
Exact source: MP:0005306

Members (77):
- Acvr1 (activin A receptor, type 1)
- Adamts17 (ADAM metallopeptidase with thrombospondin type 1 motif 17)
- Adamtsl2 (ADAMTS-like 2)
- Alkbh1 (alkB homolog 1, histone H2A dioxygenase)
- Asap1 (ArfGAP with SH3 domain, ankyrin repeat and PH domain1)
- Bmpr1b (bone morphogenetic protein receptor, type 1B)
- Cant1 (calcium activated nucleotidase 1)
- Cbfb (core binding factor beta)
- Ccp110 (centriolar coiled coil protein 110)
- Chst11 (carbohydrate sulfotransferase 11)
- Chsy1 (chondroitin sulfate synthase 1)
- Chuk (conserved helix-loop-helix ubiquitous kinase)
- Col2a1 (collagen, type II, alpha 1)
- Ctsk (cathepsin K)
- Cyp51 (cytochrome P450, family 51)
- Dlx5 (distal-less homeobox 5)
- Dlx6 (distal-less homeobox 6)
- En1 (engrailed 1)
- Evx2 (even-skipped homeobox 2)
- Fanci (Fanconi anemia, complementation group I)
- Fbn1 (fibrillin 1)
- Fbn2 (fibrillin 2)
- Fgfr1 (fibroblast growth factor receptor 1)
- Fgr (FGR proto-oncogene, Src family tyrosine kinase)
- Flnb (filamin, beta)
- Fmn1 (formin 1)
- Foxc1 (forkhead box C1)
- Frem2 (Fras1 related extracellular matrix protein 2)
- Fstl1 (follistatin-like 1)
- Gas1 (growth arrest specific 1)
- Gdf5 (growth differentiation factor 5)
- Gja1 (gap junction protein, alpha 1)
- Glce (glucuronyl C5-epimerase)
- Gli3 (GLI-Kruppel family member GLI3)
- Hoxa13 (homeobox A13)
- Hoxd11 (homeobox D11)
- Hoxd12 (homeobox D12)
- Hoxd13 (homeobox D13)
- Hs6st1 (heparan sulfate 6-O-sulfotransferase 1)
- Ift88 (intraflagellar transport 88)
- Ihh (Indian hedgehog)
- Inpp5e (inositol polyphosphate-5-phosphatase E)
- Irf6 (interferon regulatory factor 6)
- Jag2 (jagged 2)
- Lmbr1 (limb region 1)
- Lrp4 (low density lipoprotein receptor-related protein 4)
- Lrp5 (low density lipoprotein receptor-related protein 5)
- Mir92-1 (microRNA 92-1)
- Mks1 (MKS transition zone complex subunit 1)
- Myo10 (myosin X)
- Npr3 (natriuretic peptide receptor 3)
- Pbx4 (pre B cell leukemia homeobox 4)
- Pitx1 (paired-like homeodomain transcription factor 1)
- Plagl1 (pleiomorphic adenoma gene-like 1)
- Porcn (porcupine O-acyltransferase)
- Prickle1 (prickle planar cell polarity protein 1)
- Pstpip2 (proline-serine-threonine phosphatase-interacting protein 2)
- Rai1 (retinoic acid induced 1)
- Recql4 (RecQ protein-like 4)
- Ror2 (receptor tyrosine kinase-like orphan receptor 2)
- Rspo2 (R-spondin 2)
- Runx2 (runt related transcription factor 2)
- Sall4 (spalt like transcription factor 4)
- Sc5d (sterol-C5-desaturase)
- Scube3 (signal peptide, CUB domain, EGF-like 3)
- Sfn (stratifin)
- Shh (sonic hedgehog signaling molecule)
- Slc10a7 (solute carrier family 10 (sodium/bile acid cotransporter family), member 7)
- Sox11 (SRY (sex determining region Y)-box 11)
- Sp3 (trans-acting transcription factor 3)
- Tbx15 (T-box 15)
- Tbx5 (T-box 5)
- Trp63 (transformation related protein 63)
- Wdr19 (WD repeat domain 19)
- Wnt7a (WNT family member 7A)
- Zbtb16 (zinc finger and BTB domain containing 16)
- Zeb1 (zinc finger E-box binding homeobox 1)
